Organism: Homo sapiens
Source: Enrichr library lncHUB lncRNA Co-Expression
Set type: genes whose expression correlates most with the named gene across public RNA-seq samples
Resource: https://amp.pharm.mssm.edu/lnchub/

Genes (100):
- USP17L18 (ubiquitin specific peptidase 17 like family member 18)
- SPINT4 (serine peptidase inhibitor, Kunitz type 4)
- OR2A2 (olfactory receptor family 2 subfamily A member 2)
- WFDC13 (WAP four-disulfide core domain 13)
- SFT2D2 (SFT2 domain containing 2)
- OR1L6 (olfactory receptor family 1 subfamily L member 6)
- USP17L17 (ubiquitin specific peptidase 17 like family member 17)
- NBPF19 (NBPF member 19)
- SUMO4 (small ubiquitin like modifier 4)
- NABP1 (nucleic acid binding protein 1)
- UBR2 (ubiquitin protein ligase E3 component n-recognin 2)
- ACTR3C (actin related protein 3C)
- BTBD18 (BTB domain containing 18)
- USP17L25 (ubiquitin specific peptidase 17 like family member 25)
- CDR1 (cerebellar degeneration related 1)
- ADAM32 (ADAM metallopeptidase domain 32)
- OR2A14 (olfactory receptor family 2 subfamily A member 14)
- OR1L4 (olfactory receptor family 1 subfamily L member 4)
- SPDYE2 (speedy/RINGO cell cycle regulator family member E2)
- MED20 (mediator complex subunit 20)
- ELSPBP1 (epididymal sperm binding protein 1)
- USP17L20 (ubiquitin specific peptidase 17 like family member 20)
- SPDYE5 (speedy/RINGO cell cycle regulator family member E5)
- USP17L27 (ubiquitin specific peptidase 17 like family member 27)
- SPATS1 (spermatogenesis associated serine rich 1)
- OR1E2 (olfactory receptor family 1 subfamily E member 2)
- POU5F2 (POU domain class 5, transcription factor 2)
- ANKRD36C (ankyrin repeat domain 36C)
- USP17L30 (ubiquitin specific peptidase 17 like family member 30)
- TAS2R39 (taste 2 receptor member 39)
- QSER1 (glutamine and serine rich 1)
- ZNF527 (zinc finger protein 527)
- USP17L15 (ubiquitin specific peptidase 17 like family member 15)
- USP17L24 (ubiquitin specific peptidase 17 like family member 24)
- ATXN1 (ataxin 1)
- USP17L19 (ubiquitin specific peptidase 17 like family member 19)
- ADAM11 (ADAM metallopeptidase domain 11)
- USP17L29 (ubiquitin specific peptidase 17 like family member 29)
- USP17L22 (ubiquitin specific peptidase 17 like family member 22)
- ELOA3BP (elongin A3 family member B, pseudogene)
- TUBA8 (tubulin alpha 8)
- ZNF571 (zinc finger protein 571)
- FRS3 (fibroblast growth factor receptor substrate 3)
- USP17L28 (ubiquitin specific peptidase 17 like family member 28)
- SPDYE1 (speedy/RINGO cell cycle regulator family member E1)
- KIAA0825 (KIAA0825)
- AGO3 (argonaute RISC catalytic component 3)
- USP17L26 (ubiquitin specific peptidase 17 like family member 26)
- GPR52 (G protein-coupled receptor 52)
- DIP2C-AS1 (DIP2C antisense RNA 1)
- ZNF460 (zinc finger protein 460)
- PIM1 (Pim-1 proto-oncogene, serine/threonine kinase)
- RNF8 (ring finger protein 8)
- OCLM
- TBC1D22B (TBC1 domain family member 22B)
- ZNF124 (zinc finger protein 124)
- USP17L23 (ubiquitin specific peptidase 17 like family member 23)
- H2BC18 (H2B clustered histone 18)
- HIVEP1 (HIVEP zinc finger 1)
- KPNA6 (karyopherin subunit alpha 6)
- ERV3-1 (endogenous retrovirus group 3 member 1, envelope)
- ALMS1 (ALMS1 centrosome and basal body associated protein)
- ANKRD36 (ankyrin repeat domain 36)
- CCDC7 (coiled-coil domain containing 7)
- DSPP (dentin sialophosphoprotein)
- USP17L10 (ubiquitin specific peptidase 17 like family member 10)
- NOTCH2NLA (notch 2 N-terminal like A)
- ELOA3DP (elongin A3 family member D, pseudogene)
- TFEB (transcription factor EB)
- ANKRD36B (ankyrin repeat domain 36B)
- BLID (BH3-like motif containing, cell death inducer)
- PRRC2C (proline rich coiled-coil 2C)
- ZNF841 (zinc finger protein 841)
- C21orf91 (chromosome 21 open reading frame 91)
- TRIM63 (tripartite motif containing 63)
- WDPCP (WD repeat containing planar cell polarity effector)
- SPATA31G1 (SPATA31 subfamily G member 1)
- GJA9 (gap junction protein alpha 9)
- USP17L21 (ubiquitin specific peptidase 17 like family member 21)
- TDRD1 (tudor domain containing 1)
- ZSCAN20 (zinc finger and SCAN domain containing 20)
- SPDYE16 (speedy/RINGO cell cycle regulator family member E16)
- NEBL (nebulette)
- USP17L12 (ubiquitin specific peptidase 17 like family member 12)
- ZNF793 (zinc finger protein 793)
- IGFN1 (immunoglobulin like and fibronectin type III domain containing 1)
- CMTR1 (cap methyltransferase 1)
- USP17L13 (ubiquitin specific peptidase 17 like family member 13)
- TAS2R3 (taste 2 receptor member 3)
- NECAB2 (N-terminal EF-hand calcium binding protein 2)
- SPDYE2B (speedy/RINGO cell cycle regulator family member E2B)
- USP17L11 (ubiquitin specific peptidase 17 like family member 11)
- ADAM20 (ADAM metallopeptidase domain 20)
- TULP4 (TUB like protein 4)
- OR2AE1 (olfactory receptor family 2 subfamily AE member 1)
- KMT2C (lysine methyltransferase 2C)
- DEXI (Dexi homolog)
- SERPINI2 (serpin family I member 2)
- GDAP2 (ganglioside induced differentiation associated protein 2)
- BTBD9 (BTB domain containing 9)

Set: CHODL-AS1
